resistance to chemicals: increased (L-methionine)
Saccharomyces cerevisiae S288C, Saccharomyces Genome Database phenotype annotations

Parent terms: is a resistance to chemicals: increased

Genes whose perturbation gives this phenotype (3):
- PTR3 (Ptr3p): null, classical genetics, toxic level of methionine for WT PMID:11154269
- SSY5 (Ssy5p): null, classical genetics, toxic level of methionine for WT PMID:11154269
- SSY1 (Ssy1p): null, classical genetics, toxic level of methionine for WT PMID:11154269
